# L-ascorbic acid transmembrane transport

Organism: Danio rerio
Source: Gene Ontology annotations
Aspect: biological process
Evidence codes: IBA biological aspect of ancestor

The process in which L-ascorbic acid is transported across a lipid bilayer, from one side of a membrane to the other. L-ascorbate, (2R)-2-[(1S)-1,2-dihydroxyethyl]-4-hydroxy-5-oxo-2,5-dihydrofuran-3-olate, is vitamin C and has co-factor and anti-oxidant activities in many species.

Genes annotated directly (2):
- slc23a1 (solute carrier family 23 member 1): involved in, IBA
- slc23a2 (solute carrier family 23 member 2): involved in, IBA

Identifier: GO:0015882
Synonyms: L-ascorbate transport; vitamin C transport
Parent terms: is a monosaccharide transmembrane transport; is a vitamin transmembrane transport; is a carboxylic acid transmembrane transport
